Organism: Mus musculus
Source: miEAA, miRTarBase mature

microRNAs (4):
- mmu-miR-3108-5p
- mmu-miR-329-3p
- mmu-miR-362-3p
- mmu-miR-377-3p

microRNA set: Hnrnpd
